Disease: carpal tunnel syndrome
Species: Rattus norvegicus
Database: Rat Genome Database disease ontology annotations
Description: A nerve compression syndrome characterized by pressure on the median nerve at the wrist resulting in numbness, tingling, pain, and muscle weakness in the hand and forearm.
Identifier: DOID:12169
Synonyms: carpal tunnel entrapment neuropathy; carpal tunnel median neuropathy; CARPAL TUNNEL SYNDROME, FAMILIAL; Carpal Tunnel Syndromes; Compression Neuropathy, Carpal Tunnel; CTS
Parent terms: is a median neuropathy; is a nerve compression syndrome; is a Cumulative Trauma Disorders
Child terms with annotated genes: carpal tunnel syndrome 1 (1); carpal tunnel syndrome 2 (1)
Evidence codes: ISO sequence orthology

Genes annotated directly (1):
- Ttr (transthyretin): ISO from CTD; ISO from ClinVar PMID:10211412

Further genes annotated to more specific terms (1):
- Comp (cartilage oligomeric matrix protein)
